Organism: Homo sapiens
Source: miEAA, miRBase Seed family mature

microRNAs (1):
hsa-miR-668-5p

microRNA set: GCGCCUC
